# TG(22:0/20:4(8Z,11Z,14Z,17Z)/20:1(11Z))

Organism: Homo sapiens
Source: Harmonizome dataset HMDB Metabolites of Enzymes
Set type: metabolite
Association: protein-metabolite associations by manual literature curation
Measurement: association by literature curation

Genes (34):
APOA1, APOA4, APOA5, APOB, APOC3, APOE, CD36, CEL, CES1, CETP, CPT1A, CPT1B, CPT2, DGAT1, DGAT2, LIPA, LIPC, LIPE, LIPF, LIPG, LPL, MGLL, MOGAT1, MOGAT2, MOGAT3,
MTTP, P4HB, PLB1, PNLIP, PNLIPRP1, PNLIPRP2, PNPLA3, PNPLA4, SLC27A1

Link: http://www.hmdb.ca/metabolites/HMDB46887
